# high grade glioma

Organism: Xenopus laevis
Source: Alliance of Genome Resources disease annotations
Evidence codes: IEA electronic annotation

A cell type cancer that has material basis in glial cells and is located in brain or located in spine.

Associated genes (127):
- il10.S (interleukin 10 S homeolog): implicated via orthology, IEA based on IL10 (Hsa)
- serpine1.L (serpin peptidase inhibitor, clade E (nexin, plasminogen activator inhibitor type 1), member 1 L homeolog): marker via orthology, IEA based on SERPINE1 (Hsa)
- kdm5b.S (lysine demethylase 5B S homeolog): implicated via orthology, IEA based on KDM5B (Hsa) | marker via orthology, IEA based on KDM5B (Hsa)
- ddr1.S (discoidin domain receptor tyrosine kinase 1 S homeolog): marker via orthology, IEA based on DDR1 (Hsa)
- hdac3.S (histone deacetylase 3 S homeolog): marker via orthology, IEA based on HDAC3 (Hsa)
- efemp1.L (EGF containing fibulin extracellular matrix protein 1 L homeolog): marker via orthology, IEA based on EFEMP1 (Hsa)
- sh3gl1.S (SH3-domain GRB2-like 1 S homeolog): implicated via orthology, IEA based on SH3GL1 (Hsa) | marker via orthology, IEA based on SH3GL1 (Hsa)
- nadsyn1.L (NAD synthetase 1 L homeolog): implicated via orthology, IEA based on NADSYN1 (Hsa)
- akt2.S (v-akt murine thymoma viral oncogene homolog 2 S homeolog): marker via orthology, IEA based on AKT2 (Hsa)
- gstm1.S (glutathione S-transferase mu 1 S homeolog): implicated via orthology, IEA based on GSTM1 (Hsa)
- krasl.S (KRAS proto-oncogene, GTPase like S homeolog): marker via orthology, IEA based on KRAS (Hsa)
- kdr.S (kinase insert domain receptor S homeolog): marker via orthology, IEA based on KDR (Hsa)
- cdkn1a.L (cyclin-dependent kinase inhibitor 1A L homeolog): implicated via orthology, IEA based on CDKN1A (Hsa)
- map2k1.L (mitogen-activated protein kinase kinase 1 L homeolog): implicated via orthology, IEA based on MAP2K1 (Hsa)
- pdgfa.L (platelet derived growth factor subunit A L homeolog): implicated via orthology, IEA based on PDGFA (Hsa)
- barhl1.S (BarH like homeobox 1 S homeolog): marker via orthology, IEA based on BARHL1 (Hsa)
- dcn.S (decorin S homeolog): implicated via orthology, IEA based on DCN (Hsa)
- ercc2.L (excision repair cross-complementation group 2 L homeolog): implicated via orthology, IEA based on ERCC2 (Hsa)
- atrx.L (ATRX chromatin remodeler L homeolog): implicated via orthology, IEA based on ATRX (Hsa)
- mtor.L (mechanistic target of rapamycin kinase L homeolog): marker via orthology, IEA based on MTOR (Hsa)
- ndrg4.L (NDRG family member 4 L homeolog): marker via orthology, IEA based on NDRG4 (Hsa)
- tp53.L (tumor protein p53 L homeolog): implicated via orthology, IEA based on TP53 (Hsa)
- bcan.S (brevican S homeolog): marker via orthology, IEA based on BCAN (Hsa)
- barhl1.L (BarH like homeobox 1 L homeolog): marker via orthology, IEA based on BARHL1 (Hsa)
- kdm5b.L (lysine demethylase 5B L homeolog): implicated via orthology, IEA based on KDM5B (Hsa) | marker via orthology, IEA based on KDM5B (Hsa)
- gstp1.L (glutathione S-transferase pi 1 L homeolog): implicated via orthology, IEA based on GSTP1 (Hsa)
- pdap1.L (PDGFA associated protein 1 L homeolog): marker via orthology, IEA based on PDAP1 (Hsa)
- camkk2.S (calcium/calmodulin-dependent protein kinase kinase 2, beta S homeolog): marker via orthology, IEA based on CAMKK2 (Hsa)
- dcx.S (doublecortin S homeolog): marker via orthology, IEA based on DCX (Hsa)
- cdk6.L (cyclin-dependent kinase 6 L homeolog): marker via orthology, IEA based on CDK6 (Hsa) | implicated via orthology, IEA based on CDK6 (Hsa)
- prkca.L (protein kinase C, alpha L homeolog): implicated via orthology, IEA based on PRKCA (Hsa)
- hspa5.L (heat shock protein family A (Hsp70) member 5 L homeolog): marker via orthology, IEA based on HSPA5 (Hsa)
- xrcc3.L (X-ray repair complementing defective repair in Chinese hamster cells 3 L homeolog): implicated via orthology, IEA based on XRCC3 (Hsa)
- tp53.S (tumor protein p53 S homeolog): implicated via orthology, IEA based on TP53 (Hsa)
- pdap1.S (PDGFA associated protein 1 S homeolog): marker via orthology, IEA based on PDAP1 (Hsa)
- hspa5.S (heat shock protein family A (Hsp70) member 5 S homeolog): marker via orthology, IEA based on HSPA5 (Hsa)
- cdkn1a.S (cyclin-dependent kinase inhibitor 1A S homeolog): implicated via orthology, IEA based on CDKN1A (Hsa)
- igf2.S (insulin like growth factor 2 S homeolog): marker via orthology, IEA based on IGF2 (Hsa)
- shc3.S (SHC adaptor protein 3 S homeolog): implicated via orthology, IEA based on SHC3 (Hsa)
- sox6.S (SRY-box 6 S homeolog): implicated via orthology, IEA based on SOX6 (Hsa)
- rnf43.S (ring finger protein 43 S homeolog): marker via orthology, IEA based on RNF43 (Hsa)
- erbb2.S (erb-b2 receptor tyrosine kinase 2 S homeolog): implicated via orthology, IEA based on ERBB2 (Hsa)
- serpine1.S (serpin peptidase inhibitor, clade E (nexin, plasminogen activator inhibitor type 1), member 1 S homeolog): marker via orthology, IEA based on SERPINE1 (Hsa)
- pdgfb.S (platelet derived growth factor subunit B S homeolog): implicated via orthology, IEA based on PDGFB (Hsa) | marker via orthology, IEA based on PDGFB (Hsa)
- setdb1.L (SET domain bifurcated 1 L homeolog): marker via orthology, IEA based on SETDB1 (Hsa)
- cyp2k4.4.L (cytochrome P450 family 2 subfamily k member 4 gene 4 L homeolog): implicated via orthology, IEA based on CYP2E1 (Hsa)
- nf1.S (neurofibromin 1 S homeolog): implicated via orthology, IEA based on NF1 (Hsa)
- dlk1.S (delta-like 1 homolog S homeolog): marker via orthology, IEA based on DLK1 (Hsa)
- setdb1.S (SET domain bifurcated 1 S homeolog): marker via orthology, IEA based on SETDB1 (Hsa)
- lta.S (lymphotoxin alpha S homeolog): implicated via orthology, IEA based on LTA (Hsa)
- brd7.L (bromodomain containing 7 L homeolog): marker via orthology, IEA based on BRD7 (Hsa)
- aspm.L (abnormal spindle microtubule assembly L homeolog): marker via orthology, IEA based on ASPM (Hsa)
- cntn2.L (contactin 2 L homeolog): marker via orthology, IEA based on CNTN2 (Hsa)
- tnf.S (tumor necrosis factor S homeolog): implicated via orthology, IEA based on TNF (Hsa)
- idh1.L (isocitrate dehydrogenase 1 (NADP+) L homeolog): implicated via orthology, IEA based on IDH1 (Hsa)
- krasl.L (KRAS proto-oncogene, GTPase like L homeolog): marker via orthology, IEA based on KRAS (Hsa)
- ndrg4.S (NDRG family member 4 S homeolog): marker via orthology, IEA based on NDRG4 (Hsa)
- xrcc1.L (X-ray repair complementing defective repair in Chinese hamster cells 1 L homeolog): implicated via orthology, IEA based on XRCC1 (Hsa)
- pten.S (phosphatase and tensin homolog S homeolog): implicated via orthology, IEA based on PTEN (Hsa)
- ercc1.L (excision repair cross-complementation group 1 L homeolog): implicated via orthology, IEA based on ERCC1 (Hsa)
- chaf1b.L (chromatin assembly factor 1 subunit B L homeolog): marker via orthology, IEA based on CHAF1B (Hsa)
- dlk1.L (delta-like 1 homolog L homeolog): marker via orthology, IEA based on DLK1 (Hsa)
- e2f1.S (E2F transcription factor 1 S homeolog): marker via orthology, IEA based on E2F1 (Hsa)
- camk2a.S (calcium/calmodulin dependent protein kinase (CaM kinase) II alpha S homeolog): marker via orthology, IEA based on CAMK2A (Hsa)
- igf1r.L (insulin like growth factor 1 receptor L homeolog): implicated via orthology, IEA based on IGF1R (Hsa)
- lta.L (lymphotoxin alpha L homeolog): implicated via orthology, IEA based on LTA (Hsa)
- egfr.S (epidermal growth factor receptor S homeolog): implicated via orthology, IEA based on EGFR (Hsa)
- epo.L (erythropoietin L homeolog): implicated via orthology, IEA based on EPO (Hsa)
- tes.L (testin LIM domain protein L homeolog): implicated via orthology, IEA based on TES (Hsa)
- e2f3.L (E2F transcription factor 3 L homeolog): marker via orthology, IEA based on E2F3 (Hsa)
- e2f3.S (E2F transcription factor 3 S homeolog): marker via orthology, IEA based on E2F3 (Hsa)
- e2f1.L (E2F transcription factor 1 L homeolog): marker via orthology, IEA based on E2F1 (Hsa)
- pten.L (phosphatase and tensin homolog L homeolog): implicated via orthology, IEA based on PTEN (Hsa)
- ccnd1.S (cyclin D1 S homeolog): implicated via orthology, IEA based on CCND1 (Hsa) | marker via orthology, IEA based on CCND1 (Hsa)
- camkk2.L (calcium/calmodulin-dependent protein kinase kinase 2, beta L homeolog): marker via orthology, IEA based on CAMKK2 (Hsa)
- igf1.L (insulin like growth factor 1 L homeolog): marker via orthology, IEA based on IGF1 (Hsa)
- hells.S (helicase, lymphoid specific S homeolog): marker via orthology, IEA based on HELLS (Hsa)
- pik3r3.L (phosphoinositide-3-kinase regulatory subunit 3 L homeolog): marker via orthology, IEA based on PIK3R3 (Hsa)
- atrx.S (ATRX chromatin remodeler S homeolog): implicated via orthology, IEA based on ATRX (Hsa)
- egf.L (epidermal growth factor L homeolog): implicated via orthology, IEA based on EGF (Hsa)
- nf1.L (neurofibromin 1 L homeolog): implicated via orthology, IEA based on NF1 (Hsa)
- igf1r.S (insulin like growth factor 1 receptor S homeolog): implicated via orthology, IEA based on IGF1R (Hsa)
- pik3r3.S (phosphoinositide-3-kinase regulatory subunit 3 S homeolog): marker via orthology, IEA based on PIK3R3 (Hsa)
- pdgfa.S (platelet derived growth factor subunit A S homeolog): implicated via orthology, IEA based on PDGFA (Hsa)
- entpd2.L (ectonucleoside triphosphate diphosphohydrolase 2 L homeolog): implicated via orthology, IEA based on ENTPD2 (Hsa)
- idh1.S (isocitrate dehydrogenase 1 (NADP+) S homeolog): implicated via orthology, IEA based on IDH1 (Hsa)
- dcn.L (decorin L homeolog): implicated via orthology, IEA based on DCN (Hsa)
- tnf.L (tumor necrosis factor L homeolog): implicated via orthology, IEA based on TNF (Hsa)
- cdk4.S (cyclin-dependent kinase 4 S homeolog): marker via orthology, IEA based on CDK4 (Hsa)
- efemp1.S (EGF containing fibulin extracellular matrix protein 1 S homeolog): marker via orthology, IEA based on EFEMP1 (Hsa)
- ercc5.L (excision repair cross-complementation group 5 L homeolog): implicated via orthology, IEA based on ERCC5 (Hsa)
- bcan.L (brevican L homeolog): marker via orthology, IEA based on BCAN (Hsa)
- brca2.L (BRCA2, DNA repair associated L homeolog): implicated via orthology, IEA based on BRCA2 (Hsa)
- ccnd1.L (cyclin D1 L homeolog): implicated via orthology, IEA based on CCND1 (Hsa) | marker via orthology, IEA based on CCND1 (Hsa)
- pdgfb.L (platelet derived growth factor subunit B L homeolog): marker via orthology, IEA based on PDGFB (Hsa) | implicated via orthology, IEA based on PDGFB (Hsa)
- chaf1a.L (chromatin assembly factor 1 subunit A L homeolog): implicated via orthology, IEA based on CHAF1A (Hsa)
- xrcc1.S (X-ray repair complementing defective repair in Chinese hamster cells 1 S homeolog): implicated via orthology, IEA based on XRCC1 (Hsa)
- igf2.L (insulin like growth factor 2 L homeolog): marker via orthology, IEA based on IGF2 (Hsa)
- akt2.L (v-akt murine thymoma viral oncogene homolog 2 L homeolog): marker via orthology, IEA based on AKT2 (Hsa)
- tes.S (testin LIM domain protein S homeolog): implicated via orthology, IEA based on TES (Hsa)
- hgf.L (hepatocyte growth factor L homeolog): marker via orthology, IEA based on HGF (Hsa)
- ccn1.L (cellular communication network factor 1 L homeolog): implicated via orthology, IEA based on CCN1 (Hsa)
- entpd2.S (ectonucleoside triphosphate diphosphohydrolase 2 S homeolog): implicated via orthology, IEA based on ENTPD2 (Hsa)
- map2k1.S (mitogen-activated protein kinase kinase 1 S homeolog): implicated via orthology, IEA based on MAP2K1 (Hsa)
- sox6.L (SRY-box 6 L homeolog): implicated via orthology, IEA based on SOX6 (Hsa)
- slc44a1.S (solute carrier family 44 (choline transporter), member 1 S homeolog): implicated via orthology, IEA based on SLC44A1 (Hsa)
- prkca.S (protein kinase C, alpha S homeolog): implicated via orthology, IEA based on PRKCA (Hsa)
- dcx.L (doublecortin L homeolog): marker via orthology, IEA based on DCX (Hsa)
- kdr.L (kinase insert domain receptor L homeolog): marker via orthology, IEA based on KDR (Hsa)
- hgf.S (hepatocyte growth factor S homeolog): marker via orthology, IEA based on HGF (Hsa)
- il10.L (interleukin 10 L homeolog): implicated via orthology, IEA based on IL10 (Hsa)
- cdk6.S (cyclin-dependent kinase 6 S homeolog): implicated via orthology, IEA based on CDK6 (Hsa) | marker via orthology, IEA based on CDK6 (Hsa)
- ccn1.S (cellular communication network factor 1 S homeolog): implicated via orthology, IEA based on CCN1 (Hsa)
- ddr1.L (discoidin domain receptor tyrosine kinase 1 L homeolog): marker via orthology, IEA based on DDR1 (Hsa)
- lig4.L (ligase IV, DNA, ATP-dependent L homeolog): implicated via orthology, IEA based on LIG4 (Hsa)
- egfr.L (epidermal growth factor receptor L homeolog): implicated via orthology, IEA based on EGFR (Hsa)
- epor.L (erythropoietin receptor L homeolog): implicated via orthology, IEA based on EPOR (Hsa)
- slc44a1.L (solute carrier family 44 (choline transporter), member 1 L homeolog): implicated via orthology, IEA based on SLC44A1 (Hsa)
- chaf1a.S (chromatin assembly factor 1 subunit A S homeolog): implicated via orthology, IEA based on CHAF1A (Hsa)
- rnf43.L (ring finger protein 43 L homeolog): marker via orthology, IEA based on RNF43 (Hsa)
- sh3gl1.L (SH3-domain GRB2-like 1 L homeolog): implicated via orthology, IEA based on SH3GL1 (Hsa) | marker via orthology, IEA based on SH3GL1 (Hsa)
- epo.S (erythropoietin S homeolog): implicated via orthology, IEA based on EPO (Hsa)
- shc3.L (SHC adaptor protein 3 L homeolog): implicated via orthology, IEA based on SHC3 (Hsa)
- nos3.L (nitric oxide synthase 3 L homeolog): marker via orthology, IEA based on NOS3 (Hsa)
- hells.L (helicase, lymphoid specific L homeolog): marker via orthology, IEA based on HELLS (Hsa)
- erbb2.L (erb-b2 receptor tyrosine kinase 2 L homeolog): implicated via orthology, IEA based on ERBB2 (Hsa)
- igf1.S (insulin like growth factor 1 S homeolog): marker via orthology, IEA based on IGF1 (Hsa)

Further genes annotated to more specific terms (171):
kif1b.S, ptn.L, phox2b.L, arrb2.L, mmp9.2.L, adgrb1.L, il16.L, alkal2.S, ptch2.L, alox5ap.S, tp73.L, mdm2.S, nkain2.L, pdgfra.L, anxa1.L, lrrc32.L, cpe.L, nfkbia.S, ncam1.S, lztr1.S, ntrk1.S, anxa1.3.L, pecam1.S, alkal1.S, kdm4b.L,
kdm1b.L, snrpe.S, fas.S, mdm2.L, fxn.L, nsd1.S, cbx8.S, ptgs2.S, ctsb.S, camk2g.S, nodal.S, ezh2.S, ctsb.L, map1lc3a.S, mmp1.L, ctsh.L, ctnnb1.S, anxa1.2.S, arid1b.S, ptges3.L, kcnc2.S, cadm2.S, anxa1.S, eef2.2.S, mmp1.S,
braf.S, rpl35a.L, arrb2.S, cbx8.L, ptn.S, mre11.L, ptgs2.L, anxa1.2.L, mtr.L, l1cam.S, akt1.L, pik3cb.L, fubp1.S, ptch2.S, eef2.L, mapk1.L, vegfa.S, vegfa.L, pik3r1.L, snrpe.L, fabp7.L, ncam1.L, pik3r1.S, fubp1.L, mmp7.S,
pik3cb.S, sufu.L, cbx7.S, nfkbia.L, kdm4c.L, nras.L, alkal1.L, mgmt.L, mycn.L, kdm4c.S, alk.L, alox5ap.L, ezh2.L, nsd1.L, enpp1.L, slc7a5.S, hras.L, pecam1.L, lztr1.L, sncg.L, mmp7.L, ptgs1.S, adgrl4.S, slc7a5.L, ctnnb1.L,
tp73.S, nedd8.L, arid1a.L, pdgfra.S, tnc.S, nodal.L, kif1b.L, actr3.S, actr3.L, dok2.L, kcnc2.L, tsc2.S, hif1a.L, mtfp1.L, adgrl4.L, mgmt.S, rpl5.S, mmp9.2.S, lrrc32.2.L, apc.S, cpe.S, akt1.S, dok2.S, cbx6.L, sncg.S,
mapk1.S, anxa1.3.S, apc.L, mycn.S, mmp9.S, map1lc3a.L, rpl35a.S, becn1.L, cadm2.L, il16.S, gstt1.L, rb1.S, tsc2.L, eef2.S, cbx7.L, alkal2.L, arid1b.L, arid1a.S, pdgfrb.S, ntrk1.L, tnc.L, elp1.S, alk.S, scnn1a.L, sufu.S,
ptges3.S, camk2g.L, heatr1.S, foxa1.S, rpl5.L, scnn1a.S, lrrc32.S, hif1a.S, ptprb.S, mmp2.S, nedd8.S, pcmt1.L, serpinf1.L, adgrb1.S, cbx6.S, phox2b.S, braf.L, foxa1.L, rtel1.L, stat3.L, ptprb.L

Identifier: DOID:3070
Synonyms: glial cell tumor; glial cell tumors; glioma; gliomas; malignant glioma; malignant gliomas
Parent terms: is a cell type cancer; is a spinal disease; is a brain cancer; is a bone cancer
Child terms with annotated genes: brain glioma (29); dysembryoplastic neuroepithelial tumor (2); malignant astrocytoma (203); oligodendroglioma (6); brain stem glioma (2); mixed glioma (1)
